IRES-dependent translational initiation of linear mRNA (GO:0002192)
Mus musculus, miEAA, GO Annotations indirect mature

microRNAs (1):
mmu-miR-876-5p
